eukaryotic 43S preinitiation complex
Xenopus tropicalis, Gene Ontology annotations

A protein complex composed of the 40S ribosomal subunit plus eIF1, eIF1A, eIF3, eIF5, and eIF2-GTP-bound methionyl-initiator methionine tRNA.

Identifier: GO:0016282
Synonyms: eukaryotic 43S pre-initiation complex
Parent terms: is a cytosolic translation preinitiation complex
Aspect: cellular component
Evidence codes: IBA biological aspect of ancestor; IEA electronic annotation

Genes annotated directly (3):
- eif1 (eukaryotic translation initiation factor 1): part of, IBA
- eif1b (eukaryotic translation initiation factor 1B): part of, IBA
- eif3h (eukaryotic translation initiation factor 3 subunit H): part of, IEA; IBA

Genes annotated directly: part of, IEA (12):
eif3a, eif3b, eif3c, eif3d, eif3e, eif3f, eif3g, eif3i, eif3j, eif3k, eif3l, eif3m
